Organism: Xenopus laevis
Source: Alliance of Genome Resources disease annotations
Evidence codes: IEA electronic annotation

Associated genes (2):
- ihh.S (indian hedgehog S homeolog): implicated via orthology, IEA based on IHH (Hsa)
- ihh.L (indian hedgehog L homeolog): implicated via orthology, IEA based on IHH (Hsa)

Disease: acrocapitofemoral dysplasia
An osteochondrodysplasia characterized by postnatal-onset disproportionate short stature, relatively large head, narrow thorax, lumbar lordosis, short limbs, and brachydactyly with small broad nails and that has material basis in homozygous mutation in the Indian hedgehog homolog (IHH) gene on chromosome 2q35.
Identifier: DOID:0050604
Synonyms: ACFD
Parent terms: is a brachydactyly; is a autosomal recessive disease; is a osteochondrodysplasia; is a Growth Disorders
